# chloride channel inhibitor activity

Organism: Gallus gallus
Source: Gene Ontology annotations
Aspect: molecular function
Evidence codes: IEA electronic annotation

Binds to and stops, prevents, or reduces the activity of a chloride channel.

Genes annotated directly (2):
- CFTR (cystic fibrosis transmembrane conductance regulator): enables, IEA
- ANO9 (anoctamin 9): enables, IEA

Identifier: GO:0019869
Parent terms: is a ion channel inhibitor activity; is a chloride channel regulator activity
